Organism: Homo sapiens
Source: Enrichr library Jensen DISEASES
Set type: genes associated with a disease
Resource: http://diseases.jensenlab.org/

Genes (9):
NOS3, CATSPER1, PGK2, TBPL1, TEKT1, SPTAN1, DNTT, TWIST1, SCUBE1

Set: Spermatic cord torsion
